Organism: Escherichia coli K-12
Source: Gene Ontology annotations
Aspect: molecular function
Evidence codes: IBA biological aspect of ancestor; IDA direct assay; IEA electronic annotation; IMP mutant phenotype

Genes annotated directly (10):
- cyoB (cytochrome bo3 subunit 1): enables, IDA PMID:1850294; IDA PMID:2544445; IMP PMID:8399242
- dtpC (dipeptide/tripeptide:H(+) symporter DtpC): enables, IMP PMID:24440353
- cyoC (cytochrome bo3 subunit 3): enables, IDA PMID:1850294; IDA PMID:2544445
- mntH (Mn(2(+)):H(+) symporter): enables, IMP PMID:15641799
- dtpB (dipeptide/tripeptide:H(+) symporter DtpB): enables, IDA PMID:18485005
- cyoA (cytochrome bo3 subunit 2): enables, IDA PMID:1850294; IDA PMID:2544445
- cyoD (cytochrome bo3 subunit 4): enables, IDA PMID:1850294; IDA PMID:2544445; IBA
- atpF (ATP synthase Fo complex subunit b): enables, IEA
- atpB (ATP synthase Fo complex subunit a): enables, IEA
- atpE (ATP synthase Fo complex subunit c): enables, IEA

Further genes annotated to more specific terms (79):
- mhpT (3-hydroxyphenylpropionate/3-hydroxycinnamate:H(+) symporter)
- tdcC (threonine/serine:H(+) symporter TdcC)
- fliI (flagellar export ATPase FliI)
- hyfI (hydrogenase 4 catalytic subunit HyfI)
- nuoN (NADH:quinone oxidoreductase subunit N)
- kdgT (2-dehydro-3-deoxy-D-gluconate:H(+) symporter)
- nuoF (NADH:quinone oxidoreductase subunit F)
- nupG (nucleoside:H(+) symporter NupG)
- gntP (fructuronate transporter)
- nuoB (NADH:quinone oxidoreductase subunit B)
- nuoK (NADH:quinone oxidoreductase subunit K)
- lacY (lactose permease)
- satP (acetate/succinate:H(+) symporter)
- nuoG (NADH:quinone oxidoreductase subunit G)
- hyfB (hydrogenase 4 component B)
- glcA (glycolate/lactate:H(+) symporter GlcA)
- dtpD (dipeptide:H(+) symporter DtpD)
- kefB (K(+) : H(+) antiporter KefB)
- nuoJ (NADH:quinone oxidoreductase subunit J)
- nupC (nucleoside:H(+) symporter NupC)
- atpA (ATP synthase F1 complex subunit alpha)
- gltP (glutamate/aspartate : H(+) symporter GltP)
- yjcE (putative transporter YjcE)
- dtpA (dipeptide/tripeptide:H(+) symporter DtpA)
- mngA (2-O-alpha-mannosyl-D-glycerate specific PTS enzyme II)
- pntA (pyridine nucleotide transhydrogenase subunit alpha)
- mdtM (multidrug efflux pump/bile salt:H(+) antiporter/Na(+):H(+) antiporter/K(+):H(+) antiporter)
- atpH (ATP synthase F1 complex subunit delta)
- fieF (Zn(2(+))/Fe(2(+))/Cd(2(+)) exporter)
- pitA (metal phosphate:H(+) symporter PitA)
- setB (sugar exporter SetB)
- nhaB (Na(+):H(+) antiporter NhaB)
- nuoC (NADH:quinone oxidoreductase subunit CD)
- plaP (putrescine:H(+) symporter PlaP)
- cvrA (putative K(+):H(+) antiporter)
- galP (galactose:H(+) symporter)
- atpG (ATP synthase F1 complex subunit gamma)
- puuP (putrescine:H(+) symporter PuuP)
- hycE (hydrogenase 3 large subunit)
- mdfA (multidrug efflux pump MdfA/Na(+):H(+) antiporter/K(+):H(+) antiporter)
- frvB (putative PTS enzyme IIBC component FrvB)
- kefC (K(+) : H(+) antiporter KefC)
- fruA (fructose-specific PTS multiphosphoryl transfer protein FruA)
- cysZ (sulfate:H(+) symporter)
- setA (sugar exporter SetA)
- nhaA (Na(+):H(+) antiporter NhaA)
- atpD (ATP synthase F1 complex subunit beta)
- bcr (multidrug efflux pump Bcr)
- kup (K(+):H(+) symporter Kup)
- lldP (lactate/glycolate:H(+) symporter LldP)
- nuoE (NADH:quinone oxidoreductase subunit E)
- fucP (L-fucose:H(+) symporter)
- motA (motility protein A)
- hcaT (putative 3-phenylpropionate transporter)
- gabP (4-aminobutanoate:H(+) symporter)
- setC (putative exporter SetC)
- clcA (chloride:H(+) antiporter ClcA)
- zntB (Zn(2(+)):H(+) symporter)
- nuoM (NADH:quinone oxidoreductase subunit M)
- nuoA (NADH:quinone oxidoreductase subunit A)
- chaA (Na(+)/K(+):H(+) antiporter ChaA)
- atpC (ATP synthase F1 complex subunit epsilon)
- hyfD (hydrogenase 4 component D)
- hyfG (hydrogenase 4 catalytic subunit HyfG)
- frwC (putative PTS enzyme IIC component FrwC)
- motB (motility protein B)
- ndh (NADH:quinone oxidoreductase II)
- dgoT (D-galactonate:H(+) symporter)
- nanT (N-acetylneuraminate:H(+) symporter)
- proP (osmolyte:H(+) symporter ProP)
- nuoL (NADH:quinone oxidoreductase subunit L)
- nuoH (NADH:quinone oxidoreductase subunit H)
- codB (cytosine transporter)
- hycC (hydrogenase 3 membrane subunit HycC)
- hycG (hydrogenase 3)
- dctA (C4 dicarboxylate/orotate:H(+) symporter)
- pntB (pyridine nucleotide transhydrogenase subunit beta)
- adeP (adenine:H(+) symporter)
- xylE (D-xylose:H(+) symporter)

GO term: proton transmembrane transporter activity
Enables the transfer of a proton from one side of a membrane to the other.
Identifier: GO:0015078
Synonyms: hydrogen ion transmembrane transporter activity; proton transporter activity
Parent terms: is a monoatomic cation transmembrane transporter activity
Child terms with annotated genes: cytochrome-c oxidase activity (3); NADH dehydrogenase (ubiquinone) activity (20); proton-translocating NAD(P)+ transhydrogenase activity (2); proton channel activity (11); solute:proton symporter activity (39); proton-transporting ATPase activity, rotational mechanism (7); metal cation:proton antiporter activity (11); chloride:proton antiporter activity (1)
